# caudal artery

Organism: Danio rerio
Source: ZFIN single-gene phenotypes, by affected structure or process
Aspect: zebrafish anatomy

Extension of the dorsal aorta in the post-vent region.

Genes whose perturbation gives this phenotype (16):
- f8 (coagulation factor VIII, procoagulant component): (decreased accumulation thrombocyte) WT + MO2-f8 ZDB-PUB-090106-23
- sulf1 (sulfatase 1): (morphology) s844Tg; sd2Tg + MO3-sulf1 ZDB-PUB-130904-17; (immature) s844Tg; sd2Tg + MO3-sulf1 ZDB-PUB-130904-17; (dissociated from caudal vein) zf3202Tg + MO4-sulf1 ZDB-PUB-190821-4
- twsg1b (twisted gastrulation BMP signaling modulator 1b): (increased distribution) y1Tg + MO1-twsg1b ZDB-PUB-180224-5
- lrrc32 (leucine rich repeat containing 32): (decreased accumulation thrombocyte) WT + MO1-lrrc32 ZDB-PUB-090106-23; (decreased accumulation thrombocyte) WT + MO2-lrrc32 ZDB-PUB-090106-23
- bambia (BMP and activin membrane bound inhibitor a): (decreased accumulation thrombocyte) WT + MO1-bambia ZDB-PUB-090106-23; (decreased accumulation thrombocyte) WT + MO2-bambia ZDB-PUB-090106-23
- drc9 (dynein regulatory complex subunit 9): (decreased distance caudal vein) WT + MO1-drc9 ZDB-PUB-140513-54
- sulf2a (sulfatase 2a): (morphology) zf3202Tg + MO2-sulf2a ZDB-PUB-190821-4
- esama (endothelial cell adhesion molecule a): (increased accumulation thrombocyte) WT + MO1-esama ZDB-PUB-090106-23
- tnfrsf1b (tumor necrosis factor receptor superfamily, member 1B): (poorly differentiated) sd2Tg; y1Tg + MO4-tnfrsf1b ZDB-PUB-120909-5; (poorly differentiated) sd2Tg; y1Tg + MO3-tnfrsf1b ZDB-PUB-120909-5
- dcbld2 (discoidin, CUB and LCCL domain containing 2): (increased accumulation thrombocyte) WT + MO1-dcbld2 ZDB-PUB-090106-23; (increased accumulation thrombocyte) WT + MO2-dcbld2 ZDB-PUB-090106-23
- hey2 (hes related family bHLH transcription factor with YRPW motif 2): (increased distribution) y1Tg + MO1-hey2 ZDB-PUB-180224-5; (decreased distribution) y1Tg + MO1-hey2 ZDB-PUB-180224-5; (decreased amount) y1Tg + MO1-hey2 ZDB-PUB-180224-5
- nostrin (nitric oxide synthase trafficking): (malformed) y1Tg + MO3-nostrin ZDB-PUB-120706-13
- itga2b (integrin subunit alpha 2b): (decreased accumulation thrombocyte) WT + MO1-itga2b ZDB-PUB-090106-23
- dpm1 (dolichyl-phosphate mannosyltransferase subunit 1, catalytic): (fused with caudal vein) AB + MO3-dpm1 ZDB-PUB-160106-5; (increased size) AB + MO3-dpm1 ZDB-PUB-160106-5; (increased size) AB + MO4-dpm1 ZDB-PUB-160106-5; 1 more
- phactr1 (phosphatase and actin regulator 1): (dilated) s843Tg + MO1-phactr1 ZDB-PUB-161030-6
- bmper (BMP binding endothelial regulator): (increased distribution) y1Tg + MO3-bmper ZDB-PUB-180224-5

Identifier: ZFA:0000011
Synonyms: CA
Parent terms: is a anatomical entity; is a artery; part of post-vent vasculature; part of axial blood vessel
